Organism: Homo sapiens
Source: Harmonizome dataset CCLE Cell Line Gene Mutation Profiles
Set type: cell line
Association: gene-cell line associations by mutation of gene in cell line
Measurement: gene mutation by hybrid capture sequencing

Genes (115):
TP53BP1, CDC42BPB, FN1, PIK3C2A, ADAMTSL3, ILK, PPARD, PIGU, DYRK1B, SDHD, RPS6KB1, DST, PDK1, CRYBG1, HSP90B1, ADAM22, RGL4, DLL1, RBPJ, LATS1, RABEP1, ADGRG4, MSH3, NRK, OBSCN,
ZNF521, MAPKBP1, ELN, MARK3, CHRNA5, EPHA6, TP63, PAPPA, CYP1A2, HSPA4, CIC, ITGB1, DUSP6, GLYATL2, BLNK, GUCY2C, RECQL4, PRCC, CDK11B, GRIA3, CEP43, PIK3C2G, CDH2, IGF1R, FLT4,
CUBN, FOXP1, PTPRD, HSPA1A, CACNB2, BCL11A, CDH3, NCAM1, AXIN1, STK10, CLK2, MAPK14, PTK6, TTN, TG, AAK1, NYNRIN, CREB3L2, CBL, KAT6B, TMEM123, ITPR2, MAP3K14, MAML3, AURKC,
ATM, CTNNA2, TRPS1, HEPH, STK31, FLI1, TFRC, PDK4, TEC, MAPKAPK3, PAX3, NF1, ADAM28, SGK3, UBE3B, ROR2, NPR1, NPM1, NEK11, HIF1A, EIF4B, ETV1, F8, KLK7, BUB1,
TPM3, NR1H2, EPHB2, ALPK1, BRDT, PKHD1, VEGFC, PRKACG, HNF1A, CLTCL1, MAF, SEPTIN3, PGR, LATS2, MYLK

Gene list: KS1
